ATP-gated ion channel activity
Homo sapiens, Harmonizome dataset GO Molecular Function Annotations 2025

Catalysis of the transmembrane transfer of an ion by a channel that opens when ATP has been bound by the channel complex or one of its constituent parts. (Gene Ontology, GO_0035381)

Link: http://amigo.geneontology.org/amigo/term/GO:0035381
Set type: molecular function
Association: gene-molecular function associations from curated gene annotations
Measurement: association by literature curation

Genes (8):
- P2RX4 (purinergic receptor P2X 4)
- P2RX1 (purinergic receptor P2X 1)
- P2RX6 (purinergic receptor P2X 6)
- P2RX5 (purinergic receptor P2X 5)
- P2RX2 (purinergic receptor P2X 2)
- P2RX7 (purinergic receptor P2X 7)
- CCDC51 (coiled-coil domain containing 51)
- P2RX3 (purinergic receptor P2X 3)
